ALOX5 (Homo sapiens): relations recorded in curated interaction databases

ALOX5 interacts with ACTB (HPRD) [PMID 7929073]; ADSL (IntAct/BioGRID) [PMID 28514442]; ALOX5AP (BioGRID/HPRD) [PMID 9445303, 19233132, 26327594, 26396238]; ALPL (BioGRID) [PMID 26210919]; AMOT (IntAct/BioGRID) [PMID 28514442, 33961781]; AMOTL1 (IntAct/BioGRID) [PMID 28514442]; APP (BioGRID) [PMID 21832049]; ARMCX5 (IntAct/BioGRID) [PMID 28514442, 33961781]; C10orf67 (IntAct/BioGRID) [PMID 32296183]; CAMK2G (IntAct) [PMID 24860872]; CAMKK2 (IntAct/BioGRID) [PMID 28514442, 33961781]; CCDC174 (IntAct/BioGRID) [PMID 32296183]; CDC16 (IntAct/BioGRID) [PMID 28514442]; CEP57L1 (IntAct/BioGRID) [PMID 25416956, 25910212]; CEP63 (IntAct/BioGRID) [PMID 25416956, 25910212, 31515488, 32296183]; CKAP5 (IntAct/BioGRID) [PMID 28514442, 33961781]; COG2 (IntAct/BioGRID) [PMID 28514442, 33961781]; COTL1 (BIND/IntAct/DIP/BioGRID/HPRD) [PMID 10051563, 11297527, 16924104, 19579006, 19807693, 25034252]; DDHD2 (IntAct/BioGRID) [PMID 28514442, 33961781]; DICER1 (BioGRID) [PMID 10051563, 19022417]; DMWD (IntAct/BioGRID) [PMID 28514442, 33961781]; ERCC6L (IntAct/BioGRID) [PMID 28514442, 33961781]; ERMP1 (IntAct/BioGRID) [PMID 28514442, 33961781]; FGR (IntAct) [PMID 24860872]; GATC (IntAct/BioGRID) [PMID 32296183].
ALOX5 interacts with GFER (BioGRID) [PMID 33961781]; GRB2 (BioGRID/HPRD) [PMID 7929073, 8585605]; HCK (IntAct) [PMID 24860872]; HHIPL2 (IntAct/BioGRID) [PMID 25416956, 25910212]; HSD17B1 (IntAct/BioGRID) [PMID 32296183]; ITSN1 (IntAct/BioGRID) [PMID 28514442, 33961781]; KDM3B (IntAct/BioGRID) [PMID 28514442, 33961781]; KIF16B (IntAct/BioGRID) [PMID 28514442, 33961781]; LCN1 (IntAct/BioGRID) [PMID 32296183]; LSS (IntAct/BioGRID) [PMID 28514442, 33961781]; LTC4S (BioGRID) [PMID 19233132]; MAD1L1 (IntAct/BioGRID) [PMID 25416956, 25910212, 32296183]; MADD (IntAct/BioGRID) [PMID 28514442, 33961781]; MAPKAPK2 (IntAct/BioGRID/HPRD) [PMID 10779545, 11844797, 24860872]; MEOX1 (IntAct/BioGRID) [PMID 25416956]; MEOX2 (BioGRID) [PMID 32296183]; MND1 (IntAct/BioGRID) [PMID 28514442, 33961781]; MTDH (BioGRID) [PMID 22199357]; MTMR3 (IntAct/BioGRID) [PMID 28514442, 33961781]; MTMR4 (IntAct/BioGRID) [PMID 28514442, 33961781]; NCSTN (IntAct/BioGRID) [PMID 28514442, 33961781]; NEU3 (IntAct/BioGRID) [PMID 28514442, 33961781]; NFKB2 (IntAct/BioGRID) [PMID 28514442, 33961781]; NUTM1 (IntAct/BioGRID) [PMID 25416956, 31515488, 32296183]; OOEP (IntAct/BioGRID) [PMID 32296183].
ALOX5 interacts with OSBPL11 (IntAct/BioGRID) [PMID 28514442, 33961781]; PALS1 (IntAct/BioGRID) [PMID 28514442, 33961781]; PDXDC2P (IntAct/BioGRID) [PMID 28514442, 33961781]; PIK3R1 (BioGRID) [PMID 21200133]; PMF1 (IntAct/BioGRID) [PMID 28514442, 33961781]; PNPLA2 (IntAct/BioGRID) [PMID 28514442, 33961781]; PRKACA (IntAct) [PMID 24860872]; PSMF1 (IntAct/BioGRID) [PMID 28514442, 33961781]; RAB3GAP1 (IntAct/BioGRID) [PMID 28514442, 33961781]; REL (IntAct/BioGRID) [PMID 25416956]; RELA (BioGRID) [PMID 9681993]; RNF123 (BioGRID) [PMID 29676528]; RNF6 (IntAct/BioGRID) [PMID 28514442, 33961781]; RPS6KA2 (IntAct/BioGRID) [PMID 28514442, 33961781]; RUNDC1 (IntAct/BioGRID) [PMID 28514442, 33961781]; SLAIN1 (IntAct/BioGRID) [PMID 28514442, 33961781]; SPRED1 (IntAct) [PMID 32814053]; SYCE1 (IntAct/BioGRID) [PMID 25416956, 25910212]; TBC1D2B (IntAct/BioGRID) [PMID 28514442, 33961781]; TBC1D7 (IntAct/BioGRID) [PMID 32296183]; TEDC1 (IntAct/BioGRID) [PMID 28514442, 33961781]; TGFBRAP1 (BIND/BioGRID/HPRD) [PMID 10051563]; TOP3B (BioGRID) [PMID 35748872]; TPP2 (IntAct/BioGRID) [PMID 28514442, 33961781]; TRIM65 (IntAct/BioGRID) [PMID 28514442, 33961781].
ALOX5 interacts with TVP23C (BioGRID) [PMID 33961781]; YES1 (IntAct) [PMID 24860872].